Organism: Drosophila melanogaster
Source: Alliance of Genome Resources disease annotations
Evidence codes: IEA electronic annotation

Associated genes (3):
- awd (abnormal wing discs): implicated, CEA (awd<K>|pn<MS2>) PMID:1425777
- Nf1 (Neurofibromin 1): implicated, CEC (Nf1<E2>) PMID:17114577; CEA (P{KK101909}unspecified) PMID:32697780; CEA (Nf1<P1>|Nf1<E2>) PMID:32640222; 24 more | implicated via orthology, IEA based on IRA1 (Sce), IRA2 (Sce)
- pn (prune): implicated, CEA (awd<K>|pn<MS2>) PMID:1425777

Further genes annotated to more specific terms (4):
- Snr1 (Snf5-related 1)
- Lztr1 (Leucine zipper like transcription regulator 1)
- Coq6 (Coenzyme Q6)
- Mer (Merlin)

Disease: neurofibromatosis
A group of disorders characterized by an autosomal dominant pattern of inheritance with high rates of spontaneous mutation and multiple neurofibromas or neurilemmomas. NEUROFIBROMATOSIS 1 (generalized neurofibromatosis) accounts for approximately 95% of cases, although multiple additional subtypes (e.g., NEUROFIBROMATOSIS 2, neurofibromatosis 3, etc.) have been described. (From Neurochirurgie 1998 Nov;44(4):267-72)
Identifier: DOID:8712
Synonyms: Multiple Neurofibroma; multiple neurofibromas; neurofibromatoses; neurofibromatosis syndrome; neurofibromatosis syndromes
Parent terms: is a autosomal dominant disease; is a RASopathy; is a Nervous System Heredodegenerative Disorders; is a Neurocutaneous Syndromes; is a Hereditary Neoplastic Syndromes; is a neurofibroma
Child terms with annotated genes: neurofibromatosis 1 (1); neurofibromatosis-Noonan syndrome (1); schwannomatosis (4)
